# cellular response to estradiol stimulus

Organism: Homo sapiens
Source: Harmonizome dataset GO Biological Process Annotations 2025
Set type: biological process
Association: gene-biological process associations from curated gene annotations
Measurement: association by literature curation

Any process that results in a change in state or activity of a cell (in terms of movement, secretion, enzyme production, gene expression, etc.) as a result of stimulus by estradiol, a C18 steroid hormone hydroxylated at C3 and C17 that acts as a potent estrogen. (Gene Ontology, GO_0071392)

Genes (22):
- SSTR2 (somatostatin receptor 2)
- SSTR1 (somatostatin receptor 1)
- RAMP3 (receptor activity modifying protein 3)
- ESR1 (estrogen receptor 1)
- MYOD1 (myogenic differentiation 1)
- MIMS2 (mitochondrial inner membrane structural 2)
- RUVBL2 (RuvB like AAA ATPase 2)
- POU4F2 (POU class 4 homeobox 2)
- H2AZ1 (H2A.Z variant histone 1)
- MYOG (myogenin)
- SFRP1 (secreted frizzled related protein 1)
- POU4F1 (POU class 4 homeobox 1)
- CCDC62 (coiled-coil domain containing 62)
- NRIP1 (nuclear receptor interacting protein 1)
- KAT5 (lysine acetyltransferase 5)
- NCOA3 (nuclear receptor coactivator 3)
- ZNF703 (zinc finger protein 703)
- EGFR (epidermal growth factor receptor)
- CRHBP (corticotropin releasing hormone binding protein)
- GPER1 (G protein-coupled estrogen receptor 1)
- LCOR (ligand dependent nuclear receptor corepressor)
- ESR2 (estrogen receptor 2)

Link: http://amigo.geneontology.org/amigo/term/GO:0071392
